Disease: Hay fever
Species: Homo sapiens
Database: DisGeNET, all sources
UMLS: C0018621
Class: Disease or Syndrome

Score 0.3 or more (1):
CST1

Score 0.1 to 0.3 (12):
IL2, SMAD3, TNS1, CACNA1A, TLR1, IL18R1, IL33R, VAV3, IKZF3, CLEC16A, GSDMA, XKR6

Score below 0.1, mostly text-mined (101):
- HRH1 (histamine receptor H1)
- IL5 (interleukin 5)
- IL13 (interleukin 13)
- IL33 (interleukin 33)
- FLG (filaggrin)
- IFNG (interferon gamma)
- IL4 (interleukin 4)
- IL4R (interleukin 4 receptor)
- IL6 (interleukin 6)
- IL10 (interleukin 10)
- JUN (Jun proto-oncogene, AP-1 transcription factor subunit)
- CCL11 (C-C motif chemokine ligand 11)
- TLR4 (toll like receptor 4)
- EPX (eosinophil peroxidase)
- NR1I2 (nuclear receptor subfamily 1 group I member 2)
- IL17RB (interleukin 17 receptor B)
- ADAM33 (ADAM metallopeptidase domain 33)
- ABCA1 (ATP binding cassette subfamily A member 1)
- ABO (ABO, alpha 1-3-N-acetylgalactosaminyltransferase and alpha 1-3-galactosyltransferase)
- ADH1B (alcohol dehydrogenase 1B (class I), beta polypeptide)
- MS4A1 (membrane spanning 4-domains A1)
- CD69 (CD69 molecule)
- CEBPD (CCAAT enhancer binding protein delta)
- CCR3 (C-C motif chemokine receptor 3)
- CREB1 (cAMP responsive element binding protein 1)
- CSF2RB (colony stimulating factor 2 receptor subunit beta)
- CTAA1 (cataract, anterior polar 1)
- CCN2 (cellular communication network factor 2)
- SARDH (sarcosine dehydrogenase)
- SLC26A3 (solute carrier family 26 member 3)
- DUSP1 (dual specificity phosphatase 1)
- EDN1 (endothelin 1)
- EGFR (epidermal growth factor receptor)
- F2RL1 (F2R like trypsin receptor 1)
- FLNA (filamin A)
- LRRC32 (leucine rich repeat containing 32)
- XCR1 (X-C motif chemokine receptor 1)
- NR3C1 (nuclear receptor subfamily 3 group C member 1)
- GSTM1 (glutathione S-transferase mu 1)
- GSTP1 (glutathione S-transferase pi 1)
- GYPA (glycophorin A (MNS blood group))
- GYPB (glycophorin B (MNS blood group))
- GYPE (glycophorin E (MNS blood group))
- HDC (histidine decarboxylase)
- HLA-A (major histocompatibility complex, class I, A)
- HLA-B (major histocompatibility complex, class I, B)
- HLA-C (major histocompatibility complex, class I, C)
- HLA-DRB4 (major histocompatibility complex, class II, DR beta 4)
- HLA-G (major histocompatibility complex, class I, G)
- IL2RA (interleukin 2 receptor subunit alpha)
- IL18 (interleukin 18)
- CXCL10 (C-X-C motif chemokine ligand 10)
- LNPEP (leucyl and cystinyl aminopeptidase)
- LYZ (lysozyme)
- SMAD6 (SMAD family member 6)
- SMAD7 (SMAD family member 7)
- CXCL9 (C-X-C motif chemokine ligand 9)
- MMP9 (matrix metallopeptidase 9)
- MUC5AC (mucin 5AC, oligomeric mucus/gel-forming)
- ENPP3 (ectonucleotide pyrophosphatase/phosphodiesterase 3)
- SERPINB6 (serpin family B member 6)
- PLA2G1B (phospholipase A2 group IB)
- PPIA (peptidylprolyl isomerase A)
- PRTN3 (proteinase 3)
- SRL (sarcalumenin)
- CCL4 (C-C motif chemokine ligand 4)
- CXCL11 (C-X-C motif chemokine ligand 11)
- TRBV20OR9-2 (T cell receptor beta variable 20/OR9-2 (non-functional))
- TNF (tumor necrosis factor)
- SCGB1A1 (secretoglobin family 1A member 1)
- VEGFA (vascular endothelial growth factor A)
- YWHAZ (tyrosine 3-monooxygenase/tryptophan 5-monooxygenase activation protein zeta)
- MZF1 (myeloid zinc finger 1)
- SOCS3 (suppressor of cytokine signaling 3)
- HACD1 (3-hydroxyacyl-CoA dehydratase 1)
- KLF4 (KLF transcription factor 4)
- CD163 (CD163 molecule)
- CLOCK (clock circadian regulator)
- PCLAF (PCNA clamp associated factor)
- CAP1 (cyclase associated actin cytoskeleton regulatory protein 1)
- SORBS1 (sorbin and SH3 domain containing 1)
- CYSLTR1 (cysteinyl leukotriene receptor 1)
- PTGDR2 (prostaglandin D2 receptor 2)
- BRD4 (bromodomain containing 4)
- IL17RA (interleukin 17 receptor A)
- TES (testin LIM domain protein)
- GPR162 (G protein-coupled receptor 162)
- DEXI (Dexi homolog)
- FOXP3 (forkhead box P3)
- KRT20 (keratin 20)
- SLC52A1 (solute carrier family 52 member 1)
- SDAD1 (SDA1 domain containing 1)
- MYDGF (myeloid derived growth factor)
- CYSLTR2 (cysteinyl leukotriene receptor 2)
- IL25 (interleukin 25)
- CPEB4 (cytoplasmic polyadenylation element binding protein 4)
- GLCCI1 (glucocorticoid induced 1)
- IFTAP (intraflagellar transport associated protein)
- PLB1 (phospholipase B1)
- MIR17 (microRNA 17)
- CCR2 (C-C motif chemokine receptor 2)
